Organism: Caenorhabditis elegans
Source: WormEnrichr library GO Molecular Function 2018
Set type: genes annotated to a Gene Ontology molecular function

Genes (10):
cog-1 F10E7.11 hda-1 kgb-1 lin-40 lsy-22 pro-2 T07F8.4 unc-37 ztf-17

Set: repressing transcription factor binding (GO:0070491)
